Organism: Homo sapiens
Source: Human Phenotype Ontology gene annotations

Genes with this phenotype in their diseases (3):
- LIG4 (DNA ligase 4): DNA ligase IV deficiency (OMIM:606593, 1/4)
- IVNS1ABP (influenza virus NS1A binding protein): immunodeficiency 70 (OMIM:618969)
- CD4 (CD4 molecule): immunodeficiency 79 (OMIM:619238, 1/1)

Phenotype: Plantar warts
Multiple verrucous lesions on the skin of the sole of the foot. These lesions are raised, have a thickened and rough surface, and may display prominent black dots (thrombosed capillaries). Palmar warts are caused by caused by human papillomavirus (HPV).
Identifier: HP:0033005
Parent terms: is a Abnormality of the plantar skin of foot
